atrial septal defect
Mus musculus (genes given as human orthologs), Harmonizome dataset MPO Gene-Phenotype Associations

Xref MGI. (Human Disease Ontology, DOID_1882)

Link: http://www.informatics.jax.org/searches/Phat.cgi?id=MP:0010403
Set type: phenotype
Association: gene-phenotype associations from phenotyping studies of knockout mice
Measurement: association by various assays depending on phenotype

Genes (66):
ACKR3 ACVR2B ADAM19 ATE1 ATP2A2 BAZ1B BMP4 CC2D2A CCDC39 CCN1 CEP290 CFC1 CITED2 CNTRL CPLANE1 CREBBP DAND5 DHRS3 DNAH5 DRC1 DYNC2H1 EP300 EPHA3 FBLN1 FGF19
FLNA FREM2 GATA4 GDF1 GJA5 HEY2 IFT74 IFT88 KAT6A KLF3 LEFTY1 LTBP1 MEGF8 MGRN1 NIPBL NKX2-5 NODAL NOS3 NSD2 NTF3 NTRK3 OSR1 PCSK5 PCSK6 PDS5A
PDS5B PITX2 PKD1 PKD2 PLAGL1 PTPN11 RYR1 SEMA3D SIRT1 SOS1 SRSF10 TBX5 TGFB2 TLL1 ZFPM2 ZIC3
